Organism: Macaca mulatta
Source: Gene Ontology annotations
Aspect: biological process
Evidence codes: IEA electronic annotation

Genes annotated directly (3):
- SLC43A2 (solute carrier family 43 member 2): involved in, IEA
- SLC7A5 (solute carrier family 7 member 5): involved in, IEA
- SLC3A2 (solute carrier family 3 member 2): involved in, IEA

GO term: methionine transport
The directed movement of methionine, 2-amino-4-(methylthio)butanoic acid, into, out of or within a cell, or between cells, by means of some agent such as a transporter or pore.
Identifier: GO:0015821
Parent terms: is a sulfur amino acid transport; is a amino acid transport
